# 15-hydroxyprostaglandin dehydrogenase (NADP+) activity

Organism: Macaca mulatta
Source: Gene Ontology annotations
Aspect: molecular function
Evidence codes: IEA electronic annotation

Catalysis of the reaction: NADP+ + prostaglandin E(1) = 15-dehydro-prostaglandin E1 + H+ + NADPH.

Genes annotated directly (1):
- CBR1 (carbonyl reductase 1): enables, IEA

Identifier: GO:0047021
Parent terms: is a oxidoreductase activity, acting on the CH-OH group of donors, NAD or NADP as acceptor
